Organism: Mus musculus
Source: MSigDB 2026.2.Mm, Mammalian Phenotype Ontology

Members (10):
- Agxt (alanine-glyoxylate aminotransferase)
- Alms1 (ALMS1, centrosome and basal body associated)
- Aprt (adenine phosphoribosyl transferase)
- Cltrn (collectrin, amino acid transport regulator)
- Slc3a1 (solute carrier family 3, member 1)
- Slc7a9 (solute carrier family 7 (cationic amino acid transporter, y+ system), member 9)
- Spp1 (secreted phosphoprotein 1)
- Umod (uromodulin)
- Uox (urate oxidase)
- Xdh (xanthine dehydrogenase)

Gene list: MP_CRYSTALLURIA
excretion of crystalline material in the urine
Exact source: MP:0009645
